# blood coagulation disease

Organism: Homo sapiens
Source: DISEASES (Jensen lab), knowledge channel; confidence from 1 to 5

A hematopoietic system disease that is characterized by abnormal blood clotting or bleeding.

Genes annotated directly: confidence 5, MedlinePlus (18):
- VWF (von Willebrand factor)
- ADAMTS13 (ADAM metallopeptidase with thrombospondin type 1 motif 13)
- FGB (fibrinogen beta chain)
- F11 (coagulation factor XI)
- NBEAL2 (neurobeachin like 2)
- FGG (fibrinogen gamma chain)
- F10 (coagulation factor X)
- F13B (coagulation factor XIII B chain)
- ITGA2B (integrin subunit alpha 2b)
- GP6 (glycoprotein VI platelet)
- KAT6B (lysine acetyltransferase 6B)
- SERPINC1 (serpin family C member 1)
- F13A1 (coagulation factor XIII A chain)
- FGA (fibrinogen alpha chain)
- F7 (coagulation factor VII)
- MYH9 (myosin heavy chain 9)
- ITGB3 (integrin subunit beta 3)
- STIM1 (stromal interaction molecule 1)

Genes annotated directly: confidence 4, UniProtKB-KW (4):
F9, HRG, PLG, THBD

Genes annotated directly: confidence 5, MedlinePlus | confidence 4, UniProtKB-KW (7):
GP1BB, F2, GP9, PROC, PROS1, GP1BA, F5

Further genes annotated to more specific terms (78):
AAMP, ABCC6, ACVRL1, ADAMTS2, AEBP1, AP3B1, AP3D1, ARHGAP32, B2M, B3GALT6, B4GALT7, BLOC1S3, BLOC1S5, BLOC1S6, BRAF, BSX, C1GALT1C1, C1R, C1S, C3, CALR, CCM2, CCND1, CD46, CFB,
CFH, CFHR1, CFHR3, CFHR5, CFI, CHST14, COL12A1, COL1A1, COL1A2, COL3A1, COL5A1, COL5A2, CXCR4, DGKE, DSE, DTNBP1, ENG, ETS1, FCRL4, FGFR3, FKBP14, FLI1, FLNA, GATA1, GDF2,
HPS1, HPS3, HPS4, HPS5, HPS6, IRF4, JAK2, KRIT1, LIG4, MAF, MPL, MYD88, NRGN, PDCD10, PLOD1, PRDM5, PWWP3A, RBM8A, SAA1, SAA2, SLC39A13, SMAD4, TET2, THBS2, THPO,
TNXB, WAS, ZNF469

Identifier: DOID:1247
Synonyms: abnormality of coagulation; blood coagulation disorder; blood coagulation disorders; postpartum coagulation defect; postpartum coagulation defect with delivery
Parent terms: is a hematopoietic system disease
Child terms with annotated genes: hemophilia (2); hemorrhagic disease (101); thrombophilia (10); purpura (1); Inherited Blood Coagulation Disease (33); Coagulation Protein Disorders (11)
